Gene list: fatty acid beta-oxidation
Species: Homo sapiens
Database: Harmonizome dataset GO Biological Process Annotations 2023
Description: A fatty acid oxidation process that results in the complete oxidation of a long-chain fatty acid. Fatty acid beta-oxidation begins with the addition of coenzyme A to a fatty acid, and occurs by successive cycles of reactions during each of which the fatty acid is shortened by a two-carbon fragment removed as acetyl coenzyme A; the cycle continues until only two or three carbons remain (as acetyl-CoA or propionyl-CoA respectively). (Gene Ontology, GO_0006635)
Link: http://amigo.geneontology.org/amigo/term/GO_0006635
Set type: biological process
Association: gene-biological process associations from curated gene annotations
Measurement: association by literature curation

Genes (50):
ACAA2 ETFA MCAT AMACR ACOXL ACOX2 IVD ACOX3 ABCD3 PPARD ACOX1 ACAT2 GCDH DECR1 SLC27A2 SLC25A17 HSD17B4 ECI2 CROT ECHS1 HADHA ECHDC2 ACAD10 AUH MTLN
ECI1 ACAT1 ACAD11 ABCD2 ECHDC1 ABCD4 ACAA1 ACADVL ETFDH CPT2 DECR2 HSD17B10 PEX2 ACADL ACOT8 ACADM ADIPOQ ACADS BDH2 ABCD1 SCP2 ETFB HADHB EHHADH CRAT
